A-type (transient outward) potassium channel activity
Rattus norvegicus, Gene Ontology annotations

Enables the transmembrane transfer of a potassium ion by an outwardly-rectifying voltage-gated channel that produces a transient outward current upon a step change in membrane potential.

Identifier: GO:0005250
Parent terms: is a outward rectifier potassium channel activity
Aspect: molecular function
Evidence codes: IBA biological aspect of ancestor; IDA direct assay; IEA electronic annotation; IMP mutant phenotype; ISO sequence orthology

Genes annotated directly (4):
- Kcnip2 (potassium voltage-gated channel interacting protein 2): contributes to, IEA; ISO
- Kcnd2 (potassium voltage-gated channel subfamily D member 2): enables, IDA PMID:12451113; IDA PMID:12754210; IDA PMID:15452711; IDA PMID:15485870; 8 more
- Kcnd3 (potassium voltage-gated channel subfamily D member 3): contributes to, ISO | enables, IMP PMID:12150935; IDA PMID:17057713; IDA PMID:26016905; IDA PMID:8831489; 5 more
- Kcnd1 (potassium voltage-gated channel subfamily D member 1): enables, IBA; IEA; ISO
